Compound: ampicillin
Species: Homo sapiens
Database: DSigDB
Evidence: PubChem bioassay activity

Targets (8):
- APOBEC3G (apolipoprotein B mRNA editing enzyme catalytic subunit 3G)
- GLS (glutaminase): Potency 10.0 uM
- MBD2 (methyl-CpG binding domain protein 2)
- POLH (DNA polymerase eta): Potency 10.0 uM
- POLI (DNA polymerase iota): Potency 28.1838 uM
- POLK (DNA polymerase kappa): Potency 22.3872 uM
- PSIP1 (PC4 and SRSF1 interacting protein 1)
- UHRF1 (ubiquitin like with PHD and ring finger domains 1)
